Gene set: POLR2A
Species: Homo sapiens
Database: Harmonizome dataset Pathway Commons Protein-Protein Interactions
Description: polymerase (RNA) II (DNA directed) polypeptide A, 220kDa. This gene encodes the largest subunit of RNA polymerase II, the polymerase responsible for synthesizing messenger RNA in eukaryotes. The product of this gene contains a carboxy terminal domain composed of heptapeptide repeats that are essential for polymerase activity. These repeats contain serine and threonine residues that are phosphorylated in actively transcribing RNA polymerase. In addition, this subunit, in combination with several other polymerase subunits, forms the DNA binding domain of the polymerase, a groove in which the DNA template is transcribed into RNA. [provided by RefSeq, Jul 2008] (NCBI Entrez Gene Database, 5430)
Link: http://www.ncbi.nlm.nih.gov/gene/5430
Set type: interacting protein
Association: protein-protein associations from low-throughput or high-throughput protein-protein interaction data
Measurement: association by data aggregation

Genes (1812):
SARS1, HNRNPD, NOP2, AUP1, BARD1, PCIF1, TYMS, NDUFA5, IRF3, LRRC59, TRAK1, LGR4, PRPH, KHSRP, DLAT, SF3A3, SPATS2L, KPNA1, IFI16, GEMIN2, U2AF2, ATAD2, CHD8, CDC23, VDAC2,
ARAP1, PRKAR2A, LSM6, DHCR7, MTA2, RBM34, ESYT2, PSMD11, GSDME, NUDT21, CTNNA1, RNPS1, CSH2, PARP1, MED26, PCBP2, LGALS7B, RPL15, MRPL12, HAUS7, POLR2G, GSN, NIF3L1, IPO7, TTF2,
TSEN2, ERCC3, CDK2AP1, RPS26, MYCBP2, G3BP1, MED22, ARCN1, PRPF39, HSPA6, LENG1, PSMA4, CLASP1, ELL2, MRPL11, CDC73, MCM6, COLGALT1, WDR48, TNRC6C, ARF1, EGLN2, LPCAT1, RAB8B, TCEA1,
RER1, CCNH, RTN4, MAP4, MED20, VAC14, RPL23, ABL1, IQGAP2, NBR1, CAPZA1, BUD31, RANBP6, SRP14, PTPN1, RPL10L, CIITA, RAB33B, RAB23, TAF9, TP53, BCAP31, PSMA3, SEPTIN7, ANXA1,
RARS2, LDHA, SCAMP3, CTDSP1, FGFBP1, DDX19A, ASS1, WDHD1, NOLC1, SFPQ, PKP3, RAPGEF2, MAGED2, KRT2, HSPA9, POLR3A, AIFM1, ATG2B, SF3B5, PSMC1, ZC3H11A, PFKP, RCOR2, BTAF1, LARP7,
PRDX6, NCAPD2, HDAC1, RPL10A, RBM26, THOC2, PPP2R1B, IDH3G, APOBEC3B, PSMC2, PDIA6, LSG1, COPS3, PPP6R1, PPAN, PGAM5, PPIA, HADHB, RPL12, HSPA12A, CDC5L, CALML5, WDR45B, GPAT4, PQBP1,
RPRD1B, TUBB4B, PCCA, CDK7, PLOD1, IGKV1-5, CCT2, ZCCHC8, JMY, SRP54, FHOD1, CKAP5, FANCI, POLR2I, SRSF1, ANAPC2, ATP2A3, TMEM214, U2SURP, RPS16, IPO8, BRD2, SLC25A11, NOMO1, RPS29,
ANAPC10, LRWD1, ATP1A1, TRIM33, TOPBP1, STBD1, GTF3C3, P3H1, DDX19B, PPP4R1, DDX20, C18orf32, CHLSN, APMAP, KEAP1, YAP1, MED10, KIF4A, DAZAP1, CSTF2, FLNB, KIF27, SMARCB1, PRPF31, DAP3,
RPL27A, RPL27, CDK8, HBD, MMS19, GEMIN4, WDR82, AURKA, H2AX, MRPS2, TAF2, SLC1A2, MED24, ATP1B3, HECTD1, DDX39A, HNRNPK, SAFB, MED15, KYAT3, HAX1, BUB3, RPL13A, PSMD13, DNAJB6,
NOL8, NR2F2, EIF4ENIF1, MGME1, BUB1B, SLC1A3, CRYBG1, CAMK2G, CNOT12, AHCTF1, MMP16, RAB4A, RBM14, SNRPE, SLTM, INTS6, TMED10, CCT7, HTATSF1, POLR2L, H3-4, GCDH, PARVB, SEC24A, SNU13,
NIPSNAP2, CDK1, HNF4A, PAXBP1, TNPO1, THBS1, PSMA6, KRT13, SQSTM1, PHB1, PIN1, TFIP11, GTF3C1, SMARCAD1, ELL, SRSF2, DDX54, AKAP8, GABARAPL1, DOK1, SCFD1, CDH1, PNPLA6, TRIP13, SMARCA4,
HELLS, AURKB, YWHAZ, PSPC1, NACC1, ASPH, DDX3X, COXFA4, TARDBP, FLNA, CHD3, QARS, SUPV3L1, GNPAT, COPS6, HEATR1, FUBP1, PAF1, CELF2, CDK4, CAPG, CHERP, F7, ARL8B, GYS1,
TAF15, TMEM109, C19orf53, PIK3R4, KDM1A, INTS11, ANLN, TECR, RPL24, TRAM2, MED13L, ALDH1B1, ATP5MF, WAPL, PPIL4, HIGD1A, NCAPH, RECQL, PUM2, MYBBP1A, RPA1, XPOT, USP9X, SF3B4, PYCR2,
HM13, MYO5C, MED13, IMPDH2, MED14, KBTBD6, EFTUD2, HSPA1B, PRMT1, PTBP3, TRMT1L, ELAVL1, POP1, EEF1D, EP300, PGAM2, PRRC2C, LSM2, PTRH2, SEC23A, DNAJA2, CDKN2AIP, NOP16, PCNA, SF3B1,
SMARCC1, NCAPG, SNRPB2, RAF1, SNRPD1, S100A10, RNH1, LARP4, CLIC1, PRMT5, CPSF4, MCM2, YLPM1, HUWE1, TRMT6, LUC7L3, CSTB, TUBA1B, DNAJC9, GULP1, ARF4, ADNP, RFC2, PSMC4, UBB,
EIF2S3, UBE2Q1, SQOR, NDUFA10, CCNC, INTS5, SLC25A13, RPL7, STT3B, PML, PPP2R2B, HSPA4, TADA2A, HNRNPA1, EIF4G1, ATRX, NUP50, GLUD1, JUP, BACH1, MED27, RPS3A, ARHGEF1, SNRNP70, RPS13,
GIPC1, RPL8, HSPE1, WDR18, NOP53, FDFT1, TIAL1, TUBB3, IWS1, DARS2, RPS3, TUBG1, TRRAP, HLTF, SERPINA12, KRT1, POLR1C, CTPS1, MCM7, HNRNPF, OSBPL8, DNTTIP2, MCCC2, RBMX, STT3A,
AFG3L2, ZNF74, RPS27, AASS, ACSL1, RPL23A, UTP4, NR0B2, BRD8, MSX1, KRT17, ARL1, ATG3, XPO5, RPL26L1, CCDC86, WDR5, MYH10, RPS18, ACADM, TAF3, NUP37, RPTN, MED28, CELF1,
SRP72, SMCHD1, RPL5, CAPRIN1, FEN1, CLP1, SRP9, RPRD1A, PRPF8, MRPS9, WAC, PTGES2, API5, CLTCL1, CCT6A, TUBA1A, ZNF768, TAF10, ATP5PB, PPT1, TLN1, GEMIN5, SERPINB13, PAICS, MSH2,
DES, POF1B, RANGAP1, RPN1, PDLIM7, KLK3, PRPF40A, NIPSNAP1, RALBP1, DNAJC13, ORC2, RBBP7, LRRC40, PNO1, ACOT9, TCERG1, PGRMC1, IRS4, RDH13, PSMC5, COPB2, COA5, TRUB1, ACTN1, RPAP2,
TFF1, NAA38, PGK1, STRAP, AP3B1, KAT2B, DSG1, MAPK14, NDC80, KRT76, ORC3, UXT, RAB8A, SNRPB, DDX47, CCT8, HEXIM1, NOP14, MED1, VASP, EIF5B, MLH1, MYO6, STN1, CENPV,
SEC23B, LDHB, SACM1L, DICER1, DDX23, NUP133, LSM14A, CYB5R3, CAMSAP3, MLKL, CHAF1A, PRDX4, KIF11, SUMO2, CSDE1, ACOT8, NUCLEOLIN, ACSL3, ERCC8, USP7, KRT82, KPNA2, PPP6C, NUP153, CSNK2A1,
PSME4, RRP12, LGALS3BP, MYL12A, QPCT, WBP2, RPL31, SDHB, MZT2B, SRPRA, RFC5, ZFR, CDC42, ECH1, KHDRBS1, ZCCHC3, EIF4A1, SPTLC1, NUFIP2, ELP3, FLCN, MON2, PSMB1, RAB39A, EWSR1,
ZBTB9, ZCCHC10, PTBP1, RBM22, RBM19, NSF, THOC1, RUVBL2, YAE1, POLR1A, U2AF1, MCM3, TGM1, POLR3E, SCO2, SUCLA2, EIF3B, SERBP1, HASPIN, RCN1, RPAP3, EED, TAF11, SF3B3, TUBA1C,
EAF1, RALY, HSPH1, SNRPD2, SNUPN, EEF1E1, SSB, FAF2, DDX27, GATAD2A, ETFA, MFAP1, MLF2, KRT16, ZNF121, RCOR1, DIMT1, IDH3A, HSPA8, EPPK1, HDLBP, RPL19, BYSL, RBM3, IGHM,
TRIM21, PTCD3, ARHGEF2, TOX4, EIF3E, ATP5PD, MRE11, CUL3, MED9, DYNLL2, MOV10, GTF2E1, RUNX1, RBM17, HACL2, DHX15, BRD4, PKP1, GNL3, LDLRAP1, RAD18, TMEM161A, SLC7A5, SRP68, NELFB,
HNRNPA0, PABPN1, PLEC, IARS1, EXOSC9, SHROOM3, UBTF, HIP1R, HNRNPM, CDC14A, EIF3G, MCM4, EPDR1, EHD4, PDCD7, DCD, RPL13, LONP1, RIF1, MRPS34, TRIM25, H1-3, C1orf35, TAF12, RAE1,
PSMD12, SAMHD1, NUP93, RPS5, LRPPRC, POLD3, SUPT5H, PLK1, RANBP2, GNA14, DYNC1H1, AIRE, CCN1, SYNE2, SREK1, RPLP0, IVNS1ABP, TDRD5, EIF3D, H1-2, SEC61A1, EIF3C, SNRNP200, MRPS23, HSPB1,
ATF7IP, COPB1, SEH1L, HSPA5, RPLP2, PRPF19, NBN, CTSD, SUPT6H, CAVIN1, HNRNPAB, CCDC59, PHIP, CHD6, CEP55, TJP1, PSMA5, EPHX1, DDX46, HSD17B10, NDUFS1, S100A8, MRPS28, MRPL40, CAND1,
KPNB1, PSMD2, SLC3A2, SDHA, UTP3, MTDH, RAC3, CUL5, EIF4G2, RO60, MRPL9, ZNF638, RPL38, LETM1, IQGAP3, IQGAP1, H1-10, POLDIP3, HMMR, AUH, HNRNPH1, SMARCA5, SRP19, TRA2A, S100A11,
VPS33B, ERCC4, ROCK2, ENAH, UBC, ACTR1A, CDK3, TAF13, CHD7, RAB5B, TRIP11, CABIN1, GANAB, TERF2, PHF5A, GYG1, WDR77, TUBB, DDX3Y, PRPF6, NAT10, CTDP1, MTHFD1, NUF2, UBA5,
PCF11, MBD3, RPSA, MAGI2, CHD9, CDK2, DHX8, TUBGCP2, NCOR2, ZNF326, TNRC6B, GTF2H3, SPTLC2, YARS2, PPP1R10, RBM10, RPS10, CTTN, ARFGEF2, ARF5, MED19, RELA, TIMM44, PABPC1, PYCR3,
CNOT1, IKZF1, MOGS, ERCC1, DNAJA1, TSG101, SARNP, HMGB1, AR, SF3B2, MED21, DDOST, DDX50, RCC2, BDH1, SSR4, RPS8, COL17A1, CCNB1, RBM15, ATAD3A, S100A9, BZW1, NPM1, SSU72,
UPF2, DCTN2, SOX15, DIAPH3, SNAP29, EIF2S1, PRKAG1, MED11, MSH3, NUP85, LGMN, PDIA3, CERS1, NUSAP1, ALB, MRPS16, PCMT1, CYP4Z2P, RAB6A, RPL7A, KIF21A, DNM1L, HBS1L, RPLP1, RNGTT,
MED12, LMBR1, GNL3L, ALDH2, MTX1, PDCD11, RRS1, BCAS2, HIKESHI, SRPRB, RIOK1, SRSF3, INTS1, STAG1, HNRNPA2B1, HMGB2, RPL14, INTS12, KRT24, FIS1, MAP2K7, ARID1A, RAB5C, ILK, EZR,
TUBA3E, NEDD8, XRN1, PDCD6, KARS1, ZC3H15, CUL2, H3C2, PSMA2, GPS1, DDX5, DNAJB1, DIAPH1, KRT5, SRSF4, GTF2F2, HCFC1, CHTF18, TAF6, HOXB9, NCAPD3, RPS9, YWHAG, RPL11, SETD1A,
PRDX1, KMT2A, DCTN1, KCTD12, USP10, RPS14, MATR3, SPAG5, TIA1, KTI12, SMN2, GPN1, GTF2A2, FNIP1, SNRPA, KRT10, EIF3M, AKAP8L, NME1, KPNA4, TRMT61A, DHRS7B, BUD23, LRRC47, MRPL48,
SMARCD1, SEPTIN2, CPSF6, PRPF4, CIRBP, PSMB5, PLRG1, RTCA, SRRM1, APBB1IP, CHEK1, BRCA1, FANCD2, RACGAP1, SETX, GTF3C4, PSMB3, NXF1, CTR9, CSTF1, LMNA, NIBAN2, AQR, RAB14, EIF4A3,
C1QBP, MYL6, PRKCI, COPA, RPS23, ACLY, SMARCA2, MARCKS, MORF4L1, CREBBP, TUBGCP3, ELP1, ACTL6A, POLR2B, CAPZB, MKI67, UTP18, VCP, HSPA1L, EPRS1, ENO1, CCNL2, GTF3C2, UBE2N, TCP1,
CYB5R4, CPSF7, POLE, ATP5PO, YBX1, ETV5, EIF5A2, VAT1, TUBB1, ALDH3A2, ANXA2, RBM12B-AS1, CCT4, LARP1, RPS6KA4, GDPD1, LMNB1, AFF1, EPB41L1, ATAD3B, MYO15B, SYNE1, XRCC5, MED4, NARS2,
SAFB2, DDX41, NUDT1, HDAC6, CYP2C8, MAX, MRPS31, TRMT112, HADHA, HACD3, RPS20, MRPS7, GTF2I, EXOC2, SNRNP40, SUCLG1, SEC22B, IER3IP1, EEF1G, H1-5, PHF8, CLTC, CYP51A1, AGBL1, WDR74,
PTPN14, IGF2BP3, PKN2, POLR2D, HSD17B12, DNAJC10, POLR2H, EPS8L2, SSRP1, RPS11, NLRX1, XPO6, ATR, GSPT1, SPATA7, CALU, ACTR2, IPO5, MED23, BAZ1A, MORF4L2, LIG3, CARM1, RPS19, PFN1,
NFKB1, YTHDC2, H1-1, OXSR1, HOXA9, TIMM50, NOC3L, DOCK1, COX5B, USP39, ESR1, MRPS14, UCHL5, AGO1, PAK4, PFKM, RAB7A, ERH, EIF2S2, CUL1, GOLGA2, TRIM29, LSM3, EHHADH, SNW1,
DDX56, UBE2L3, CHD1L, QKI, PGRMC2, PRC1, PIP, PLS3, EXOC3, RNMT, DPM1, DIDO1, FERMT1, TFAM, UBR2, POGZ, SON, CPSF3, MED18, MRPS35, COPG2, GTF2H2, TMED9, RPN2, TBP,
PNN, DYNC1LI1, POLR2F, SPAG17, ACTBL2, HDAC2, BRIX1, GCFC2, PPP4R3A, BCR, COPS5, ENO2, EIF3F, SETD1B, DDX17, ZC3HAV1, EEFSEC, PSMB2, ATP5F1B, GPC6, SF3A1, TAF7, NOP58, DEPDC7, SNRPC,
CCNT1, TUBB6, XRCC6, CCT5, KLF16, SERPINB3, EHD1, BCLAF1, ITCH, POLR1G, ATP5MG, MRPS27, ZC3H13, DCUN1D1, ATP5F1D, PSMD1, PBRM1, ATG4B, ALYREF, DDRGK1, SKP1, RPS25, ABCF3, PAK1, TOP1,
NELFA, NFIC, UBE3C, DDX31, EIF3H, RPL36, TBL1XR1, NOP9, TENM3, RSL1D1, TEX10, RPL36A, ILF3, DDX6, URI1, ERCC5, IK, TSLIG3B, ACTB, RCN2, HPSE, RPS28, GSTP1, HNRNPH3, NEURL4,
WIZ, VTN, SUPT16H, MED8, RPS4X, PSMB4, SEC24C, FTSJ3, HSD17B4, NEDD4, ILF2, WDR11, MED6, MPG, HNRNPC, NELFCD, POLR2J, RPS6KB2, DNAJB12, SHOC2, ME2, TAF4, CLCC1, RTRAF, KIF2C,
RPP30, ANK2, CFL1, KMT2D, RDX, S100A16, DOCK2, ACOX1, RPL3, UBE2M, DDX18, CSE1L, CPSF1, TM9SF4, ABCB7, CALR, CTCF, BAZ1B, UFL1, MRPS22, RAB1A, XRN2, RPS17, MVP, DNM2,
EAF2, TMPO, IMP3, MTFMT, YKT6, HIRA, CDC27, YBX2, RAN, EIF3I, POLR3C, HNRNPDL, CDK12, UTP6, MED31, ESS2, RPS15, DSP, MRPS18B, SRSF5, THRAP3, CDKN1A, RBM42, INTS3, CXCL10,
PICALM, IGF2BP2, DDX21, SLC25A3, LARS1, FMR1, PCBP1, MAP7D2, WWP2, DNALI1, SUB1, GFAP, UBR5, RANBP9, CCT3, ANXA7, TXN, SEPTIN9, ATM, DUT, MED17, KANSL3, DNMT3A, MAP2K3, IGF2BP1,
RAI14, XAB2, AIMP1, SF3A2, TTC27, EIF4B, KIF5B, COPG1, HSP90B1, RPL10, TOMM70, YWHAB, POLR2C, SRSF11, GTSE1, IPO9, NSMAF, NDUFS3, MED16, CBX3, UNC45A, PPIG, AGPS, RPL17, BAG2,
RPS6, HMGN1, ATP6V1B2, H4C6, ABCF1, HNRNPH2, TTN, ASH2L, ERG, HPRT1, RPL35, RPL6, GTF2B, EXOSC4, RUVBL1, TTK, ATP2A2, H2BC21, NELFE, KRT75, NOC4L, RABAC1, PABPC4, EXOC1, NRF1,
ERCC2, SMARCC2, PPP2CA, TAF5, TUBB2A, RXRA, TP53RK, FUBP3, GPN3, METTL13, SCYL2, IGHG2, NUDC, RNF2, DARS1, RFC4, PSMC3, VIM, TAF1, H2AC6, TBCD, HNRNPA3, RPL26, MAIP1, NACA,
DHRS7, TFCP2, RPS12, MED7, SNX3, ATG7, NEFM, ELP2, TRAFD1, DGAT2L7P, SACK1D, RPS19BP1, CRKL, WDR36, HNRNPR, SLC25A1, RPP38, LEO1, TRIP4, YY1, SEC24B, FBXW7, SEC31A, AFG2B, EIF3K,
PKM, SNRPA1, LETM2, GART, AMOTL1, SYNCRIP, HSP90AA2P, CSK, BCL7C, PTOV1, GTF2H4, LUC7L2, ZMYM2, SRRT, HOXC8, CDK19, PRP4K, P4HA1, ALDOC, PSIP1, EBNA1BP2, FLYWCH1, MDC1, PDCD6IP, PSMC6,
EXOC5, SNRPD3, HNRNPU, HLA-C, SSBP1, MDN1, FYTTD1, WDR33, MIF, MARK2, UBA52, DHX9, CLPX, COL1A1, DNAJA3, VRK1, IPO4, BLM, FUS, EEF1A2, FXR1, TRAP1, GABARAP, SERPINB2, EEF1B2,
EXOSC6, FAM91A1, RTF1, PRKDC, NSDHL, PWP1, FASTKD2, G3BP2, EIF3L, RDH11, DDX42, AMPD1, MYC, GTPBP10, PUS1, OLA1, GABARAPL2, CTSA, RAD21, BET1, HSPA7, TFB2M, TSR1, CPSF2, LIMS1,
DYNC1LI2, CDK9, NSUN2, RBMXL2, MYH9, IRAK1, CCAR1, ZNF281, ANAPC1, KRT14, ZMAT5, RPL30, RBM45, AIMP2, SLIRP, IFI6, INTS10, RAD51, RAD23B, RB1, INTS13, AKAP1, POLR2K, SMYD3, CLPB,
GRB2, NUP205, PIKFYVE, NF1, MYO9A, DRG1, COMT, XPA, TWF1, YME1L1, USP48, TFRC, MNAT1, HEY1, RFC3, SLC25A12, SMARCE1, MEN1, HNRNPUL1, PUF60, PPP2R1A, ATXN2L, EXOC7, AHNAK, CANX,
PSMD4, MAD1L1, MRM1, CBR3, YBX3, NONO, ESYT1, ASF1A, DHX30, SUGT1, MRPS11, FBXW8, PPP1CC, TMX1, C10orf90, WRNIP1, TRIM28, TF, MED30, CLPTM1, SPTBN1, SMC3, PCBD1, CCDC88C, MAN1B1,
PSMD3, NSMF, SRSF7, UBN1, NUP88, YWHAQ, HHIP, PARP4, MYO9B, RPS24, EEF1A1, POLR2E, PHGDH, ACSL4, METTL3, SART1, LMAN2, BZW2, ERCC6, DDX52, ZC3H4, CPNE3, NCOA7, YIPF1, RPL22,
TBC1D15, ATP5F1A, RPS15A, RING1, HJURP, SERPINE1, MICU1, GAPDH, CDC16, TSEN15, RAD52, KRT6B, PAXIP1, P4HB, ESF1, SNF8, EEF1A1P5, VHL, ATP2B4, NCLN, DLD, CTDSP2, MARS1, PPIL1, AFG2A,
CTNND1, EIF5A, FIP1L1, NUP214, EP400, CMSS1, SND1, PPARGC1A, NOA1, SYMPK, NUMA1, MED25, DDX4, PRPF3, BCKDHA, RPL21, TRMT13, CASP10, HDAC11, CEBPZ, RPL35A, B3GNT1, TSEN54, SRI, VPS54,
EHBP1L1, IPO13, KRT6A, RPS2, RAB11A, GRWD1, NUP98, MAPKAP1, CCNK, ELP4, MED29, MACC1, OBI1, MSANTD4, GCN1, OCIAD2, KRT6C, AFF4, TAGLN2, TAF8, GATAD2B, KLK2, RBM27, EMG1, NUP210,
AP1B1, CPT1A, YWHAE, HOXC9, VDR, SRSF6, DDB1, RNPC3, MDH2, AGO2, MRPS18C, LIN7C, H2BC13, PELO, SMC1A, TTI1, PURA, H2BC17, NOP56, RBM28, TNPO2, MAZ, PARVA, LYAR, MLLT1,
EXOC4, SGPL1, RPL18, CAT, FAR1, PSMA7, NSUN5, DPF2, NEK9, PSMB9, UBL4A, RBBP4, FLG2, XPO1, FAM120A, NDUFS2, TUFM, SNRNP35, ALDH18A1, ARFGEF1, YTHDF3, KRT9, WDR41, RAB15, NAP1L1,
TOP2A, DDX1, CAVIN3, ZFP91, EIF3A, PPP1CA, PSMA1, KRT3, NDUFA8, CKAP4, DDX39B, LSM7, SETD2, ACIN1, RBM4, UTP14A, PFN2, DHX16, GVINP1, RTCB, ACTA2, KLHDC2, BUB1, BABAM1, LAD1,
RCBTB1, OAT, HSP90AB1, H2AC4, TOR1AIP1, RECQL5, SLC25A5, MAP2K2, ANXA4, SCCPDH, SMC4, CCNT2, CHCHD1, PRPF38B, WWOX, DIS3, DKC1, DNAJB11, RPL32, PPP6R3, DNAJB2, EMD, DPY30, RARS1, MTREX,
PRDX2, SPTAN1, MSH6, NIPBL, CIP2A, UPF1, HNRNPUL2, EEF2, GTF2E2, CEPT1, ANAPC5, NUP155, ETV6, TUBA4A, KRT77, SERPINB4, SEC31B, IDH3B, H1-4, TAOK1, EXOSC5, GTPBP4, GTF2F1, ERLIN2, TMEM160,
UBAP2L, INTS2, TFG, CSTF3, SLC25A42, FASN, EIF4H, NASP, CHD4, SNRPG, RBBP5, PLOD3, EGLN1, TMLHE, SLIT2, TAF4B, SRRM2, EXOSC10, HSP90AA1, DBR1, SMC2, RAB10, SHMT2, RPS7, SIRT7,
HNRNPL, HSPD1, MCM5, TBC1D2B, KIFBP, ATP5F1C, NR2F6, NCOR1, ETF1, PRDX3, SEC16A, DMAP1, RBFOX2, AHCY, PELP1, SFN, ELL3, RBBP6, PES1, GTF2H1, RAD50, NR2C2, RPL4, RAB2A, TCOF1,
DYNC1I2, ALDH9A1, FBL, DNMT3B, DSC2, CAD, POLD1, SKA3, KRT4, RBM39, TRIP12, AGL
